Mitochondrial Myopathies
Homo sapiens, DisGeNET, curated associations

UMLS: C0162670
Class: Disease or Syndrome

Associated genes (11):
- FDX2 (ferredoxin 2): score 0.71; CTD, GENOMICS_ENGLAND, UNIPROT; 2 papers
- SLC25A4 (solute carrier family 25 member 4): score 0.42; GENOMICS_ENGLAND; 1 papers
- MT-TW (mitochondrially encoded tRNA tryptophan): score 0.41; CTD; 0 papers
- SLC25A42 (solute carrier family 25 member 42): score 0.41; GENOMICS_ENGLAND; 2 papers
- RRM2B (ribonucleotide reductase regulatory TP53 inducible subunit M2B): score 0.40; CTD; 2 papers
- IL1A (interleukin 1 alpha): score 0.30; CTD; 1 papers
- IL1B (interleukin 1 beta): score 0.30; CTD; 1 papers
- IL6 (interleukin 6): score 0.30; CTD; 1 papers
- TNF (tumor necrosis factor): score 0.30; CTD; 1 papers
- VDAC1 (voltage dependent anion channel 1): score 0.30; CTD; 1 papers
- CAMKMT (calmodulin-lysine N-methyltransferase): score 0.30; CTD; 1 papers
